Sorex palustris: curated Gene Ontology annotations
Source: UniProt-GOA
Evidence codes: ISS sequence or structural similarity

mitochondrial inner membrane (cellular component, GO:0005743)
- MT-CYB (Cytochrome b): located in, ISS
